microRNA set: amylopectin biosynthetic process (GO:0010021)
Species: Rattus norvegicus
Database: miEAA, GO Annotations indirect mature

microRNAs (2):
- rno-miR-133a-3p
- rno-miR-133b-3p
